Abnormal umbilical cord blood vessel morphology
Homo sapiens, Human Phenotype Ontology gene annotations

Identifier: HP:0011403
Synonyms: Abnormal umbilical cord blood vessels
Parent terms: is a Abnormality of the umbilical cord
Child terms with annotated genes: Single umbilical artery (48)

Genes with this phenotype in their diseases (1):
- POR (cytochrome p450 oxidoreductase): Congenital adrenal hyperplasia due to cytochrome P450 oxidoreductase deficiency (ORPHA:95699, very rare)

Further genes annotated to more specific terms (47):
- CACNA1C (calcium voltage-gated channel subunit alpha1 C)
- CAPRIN1 (cell cycle associated protein 1)
- CCDC22 (CCC complex scaffolding subunit CCDC22)
- DDX6 (DEAD-box helicase 6)
- DPF2 (double PHD fingers 2)
- DPYSL5 (dihydropyrimidinase like 5)
- FANCB (FA complementation group B)
- FANCF (FA complementation group F)
- FAT4 (FAT atypical cadherin 4)
- FOXF1 (forkhead box F1)
- GATA6 (GATA binding protein 6)
- GNB2 (G protein subunit beta 2)
- HNRNPK (heterogeneous nuclear ribonucleoprotein K)
- HOXD13 (homeobox D13)
- HPS6 (HPS6 biogenesis of lysosomal organelles complex 2 subunit 3)
- HSPG2 (heparan sulfate proteoglycan 2)
- MAX (MYC associated transcriptional regulator X)
- MCTP2 (multiple C2 and transmembrane domain containing 2)
- MED16 (mediator complex subunit 16)
- MKS1 (MKS transition zone complex subunit 1)
- MYH7 (myosin heavy chain 7)
- NRAS (NRAS proto-oncogene, GTPase)
- PACS1 (phosphofurin acidic cluster sorting protein 1)
- PAK2 (p21 (RAC1) activated kinase 2)
- PGAP2 (post-GPI attachment to proteins 2)
- PGAP3 (post-GPI attachment to proteins phospholipase 3)
- PIGL (phosphatidylinositol glycan anchor biosynthesis class L)
- PIGO (phosphatidylinositol glycan anchor biosynthesis class O)
- PIGV (phosphatidylinositol glycan anchor biosynthesis class V)
- PIGW (phosphatidylinositol glycan anchor biosynthesis class W)
- PIGY (phosphatidylinositol glycan anchor biosynthesis class Y)
- QRICH1 (glutamine rich 1)
- SCARF2 (scavenger receptor class F member 2)
- SLC30A9 (solute carrier family 30 member 9)
- SPECC1L (sperm antigen with calponin homology and coiled-coil domains 1 like)
- STAG1 (STAG1 cohesin complex component)
- TAPT1 (transmembrane anterior posterior transformation 1)
- THSD1 (thrombospondin type 1 domain containing 1)
- TLK2 (tousled like kinase 2)
- TRAF7 (TNF receptor associated factor 7)
- TWIST2 (twist family bHLH transcription factor 2)
- UGGT1 (UDP-glucose glycoprotein glucosyltransferase 1)
- VPS35L (VPS35 endosomal protein sorting factor like)
- WASHC5 (WASH complex subunit 5)
- WNT3 (Wnt family member 3)
- WT1 (WT1 transcription factor)
- ZNF699 (zinc finger protein 699)
